Organism: Homo sapiens
Source: ChEA3, Enrichr query co-occurrence library
Content: the 300 genes that most often appear with the factor in gene lists submitted for enrichment analysis

Co-occurring genes (296):
TBR1, LHX2, CACNA1A, FOXG1, NEUROD6, LPAR1, PAX6, LGALSL, NRN1, ZIC1, PCDH8, BHLHE22, BCL11A, SLC6A2, NR4A2, DLGAP2, NR2E1, CPAMD8, EMX2, EGR2, NR2F1, SOX11, BDNF, POU3F2, CCK,
PXDN, ASCL1, INSM1, SATB2, NEUROD1, OTX2, SOX2, CADPS, EGR3, RBFOX1, NEUROD2, ADCYAP1, CACNA1E, NR2F2, NPTX1, FOS, ISL1, NPPC, SORCS3, PLPPR3, CACNA2D3, PRDM8, EPHA4, ZBTB16, UBA2,
EGR1, NPY, BARHL2, NPTX2, RSPO2, MRTFA, MEIS2, SST, NRXN1, GABRA5, SLC17A6, NEUROG2, OTX1, DPYSL2, ST6GALNAC5, CDH8, KCNMA1, NNAT, BCL11B, LGALS12, NXPH1, OLFM1, LHFPL3, CTNND2, ENC1,
EMX1, DCC, ONECUT2, CBLN1, ELAVL4, BHLHE40, PAX3, DLX1, DMRTA2, OPCML, RELN, GAP43, EN2, S100G, SOX1, CCN2, RORB, CDH4, GAD1, KCNA1, OSER1, PCDH17, CELF4, IGSF21, DLEC1,
SEZ6L, DLX2, RFX4, NRCAM, SP8, CRHBP, GAD2, TAC1, SOX9, GRIN2B, PLXNA1, LHX5, LHX8, TINAGL1, CDH13, SEZ6, NELL2, NFIB, NR4A3, GRIA1, ID4, C1QL2, EOMES, GFRA1, DAB1,
ZIC4, PPP1R1B, CYP26A1, GRIK5, KALRN, CAMK2N1, KIT, SALL1, POU3F3, SOX5, NTRK2, CDH19, EPHA5, ASIC2, DLX6, SYT1, MYT1L, CADPS2, SLC6A1, PRKCB, CHD6, PCDH10, HCN1, PTP4A3, RIMS1,
SNAP25, CPLX2, DCLK1, HOOK1, DPP6, NTM, SHISA2, ELAVL2, TMEM132D, CACNG3, EPHB1, TENM2, DIO2, CBLN2, EFNA5, TFAP2B, DDN, RPRM, PCDHA@, HES5, CYP26B1, TSHZ3, MPPED1, ATP2B4, SLC1A2,
DLX5, GABRB3, SV2B, NOL3, SALL3, GBX2, LHX9, RGS4, SYT17, KIRREL3, AURKB, EBF1, EBF2, EDNRB, SEMA5B, DLGAP1, CCN1, FZD9, CACNA1G, EBF3, MSX2, MEF2C, DDR2, NCOA3, DUSP6,
NRXN3, BRINP1, LINGO1, NEFH, FAM107A, SIX3, NPAS4, NTNG2, DDX11, CDH11, GLI3, PLXNA4, NFIA, GRIK3, PROX1, SFRP1, GRIN2A, NTRK3, RGMA, NRG1, NEFM, NPAS2, UNCX, POLR2D, PTPRN2,
ZEB2, CRYM, RGS7, HHAT, PRMT8, NELL1, NR4A1, LMO1, CALB2, SLC17A7, NPY2R, APBA2, CAMK2B, PCSK2, STMN2, GRIA2, HS3ST2, LRATD1, PITX2, SLC30A3, LPL, ISLR2, SHANK2, CELSR1, SERPINB8,
NOG, IGFBP5, PENK, CSMD1, ARPP21, FABP7, MEIS1, CARTPT, DCX, KCNV1, NOL4, TOX, B3GAT1, VSNL1, RGS20, SLIT2, HOPX, CLSTN2, LHX1, ZIC2, SPOCK1, PCSK1, SYT4, PAX7, PCDH7,
EPAS1, CYP1B1, MAP1B, ERBB4, LRRTM1, ADCY2, SLITRK1, LAMP5, SHH, SCN3B, POU4F1, OLIG2, PTGS2, ST8SIA2, ADCY1, CXCL14, ROBO2, EN1, SLC12A5, ANK1, KCNB1

Transcription factor: FEZF2 (FEZ family zinc finger 2)
